tRNA catabolic process (GO:0016078)
Caenorhabditis elegans, WormEnrichr library GO Biological Process AutoRIF

Set type: genes linked to the term through PubMed papers that mention both

Genes (53):
cmk-1, scbp-2, sid-1, cal-1, lig-4, str-2, hrde-1, gcn-2, alkb-8, sym-3, age-1, snpc-4, daf-2, daf-36, gck-3, egl-30, kle-2, fat-5, npp-3, glp-4, mtcu-2, fat-7, npp-13, imb-1, mrpl-36,
fat-6, mdl-1, mtcu-1, mxl-2, mttu-1, egl-8, gpa-3, maf-1, lars-1, rde-1, sfa-1, rtcb-1, daf-16, mafr-1, sym-4, unc-54, prde-1, mec-8, fbn-1, vars-1, vit-6, mut-7, eftu-2, mml-1, gcn-1,
gpdh-1, wnk-1, hlh-30
